# Cryptococcosis

Organism: Homo sapiens
Source: Enrichr library Rare Diseases AutoRIF Gene Lists
Set type: genes associated with a disease
Resource: https://amp.pharm.mssm.edu/geneshot/

Genes (118):
ABO, ADA, ADM, AGA, AHR, AMPH, ANG, ANXA2, APC, APCS, ARC, ASL, BAD, BCR, BID, BOLL, C3, C5, CA2, CAP1, CARD9, CBS, CCL2, CCL3, CCL4,
CCL5, CCL7, CCR2, CCR5, CCS, CD14, CD19, CD4, CD40, CD44, CD69, CD80, CD86, CDC42, CHIA, CIRSR, CPS1, CRP, CSF3R, CXCL1, CXCL10, CXCL2, CXCL9, CXCR3, CYP51A1,
DAO, DENND2B, ERAS, FBP1, FCGR2A, FCGR2B, FCGR3A, GAL, GATA3, GGT5, GPI, GPT, HIRA, HMGB1, HP, ICAM1, IDE, IFNG, IL10, IL13, IL17C, IL18, INS, ITCH, KIT,
KY, LAT, LCAT, LPL, MAK, MAL, MALL, MARCO, MARS1, MED1, MIP, MPO, MYD88, NLRP3, NODAL, NOS2, PENK, PIP, PLB1, PML, POLE, POMC, POR, PRKN, PTS,
RAC1, REN, RHO, SOD1, SRI, STAT1, STS, TDH, TEC, TERT, TG, TGFB1, TLR2, TLR4, TLR9, TNF, UBC, ZNF2
